Gene set: Mengo virus 1C
Species: Homo sapiens
Database: Enrichr library Virus-Host PPI P-HIPSTer 2020
Set type: human proteins that interact, or are predicted to interact, with a virus or viral protein
Resource: http://phipster.org/

Genes (14):
- NPM1 (nucleophosmin 1)
- BRCA1 (BRCA1 DNA repair associated)
- EP300 (EP300 lysine acetyltransferase)
- BAG3 (BAG cochaperone 3)
- FN1 (fibronectin 1)
- STAT3 (signal transducer and activator of transcription 3)
- SRC (SRC proto-oncogene, non-receptor tyrosine kinase)
- VCAM1 (vascular cell adhesion molecule 1)
- SUMO2 (small ubiquitin like modifier 2)
- ATM (ATM serine/threonine kinase)
- CSNK2A1 (casein kinase 2 alpha 1)
- ICAM1 (intercellular adhesion molecule 1)
- GRB2 (growth factor receptor bound protein 2)
- STAT1 (signal transducer and activator of transcription 1)
